Organism: Homo sapiens
Source: Gene Ontology annotations
Aspect: biological process
Evidence codes: IEA electronic annotation; IMP mutant phenotype; ISS sequence or structural similarity

Genes annotated directly (2):
- DNMT3L (DNA methyltransferase 3 like): involved in, ISS; IEA
- KMT2A (lysine methyltransferase 2A): involved in, IMP PMID:20010842

GO term: negative regulation of DNA methylation-dependent heterochromatin formation
Any process that decreases the rate, frequency, or extent of DNA methylation-dependent heterochromatin formation.
Identifier: GO:0090310
Synonyms: negative regulation of DNA methylation-dependent heterochromatin assembly
Parent terms: is a negative regulation of heterochromatin formation
Regulates: negatively regulates DNA methylation-dependent constitutive heterochromatin formation
